Organism: Homo sapiens
Source: Probes & Drugs

Targets (6):
- CHRNA3 (cholinergic receptor nicotinic alpha 3 subunit): cellular pActivity 7.46
- CHRNB4 (cholinergic receptor nicotinic beta 4 subunit): cellular pActivity 7.46
- SLC6A3 (solute carrier family 6 member 3): cellular pActivity 6.81
- CHRNB2 (cholinergic receptor nicotinic beta 2 subunit): cellular pActivity 7.15
- SLC6A2 (solute carrier family 6 member 2): cellular pActivity 6.87
- CHRNA4 (cholinergic receptor nicotinic alpha 4 subunit): cellular pActivity 7.15

Compound: PD180064
